Gene list: Kidney Loop Of Henle Thick Ascending Limb Epithelial cell - Kidney
Species: Homo sapiens
Database: Enrichr library HuBMAP ASCTplusB augmented 2022
Set type: marker genes of a cell type
Resource: https://hubmapconsortium.github.io/ccf-asct-reporter/

Genes (100):
- AFM (afamin)
- AGXT2 (alanine--glyoxylate aminotransferase 2)
- ALDH1L1 (aldehyde dehydrogenase 1 family member L1)
- ALDOB (aldolase, fructose-bisphosphate B)
- AOC1 (amine oxidase copper containing 1)
- AQP2 (aquaporin 2)
- ATP6V0A4 (ATPase H+ transporting V0 subunit a4)
- ATP6V1G3 (ATPase H+ transporting V1 subunit G3)
- BBOX1 (gamma-butyrobetaine hydroxylase 1)
- BHMT (betaine--homocysteine S-methyltransferase)
- BLNK (B cell linker)
- BSND (barttin CLCNK type accessory subunit beta)
- CA10 (carbonic anhydrase 10 (inactive))
- CASR (calcium sensing receptor)
- CDH16 (cadherin 16)
- CHL1 (cell adhesion molecule L1 like)
- CLCNKA (chloride voltage-gated channel Ka)
- CLCNKB (chloride voltage-gated channel Kb)
- CLDN10 (claudin 10)
- CLDN16 (claudin 16)
- CLDN19 (claudin 19)
- CLDN8 (claudin 8)
- CUBN (cubilin)
- CWH43 (cell wall biogenesis 43 C-terminal homolog)
- CYP4A11 (cytochrome P450 family 4 subfamily A member 11)
- DAO (D-amino acid oxidase)
- DDC (dopa decarboxylase)
- DEFB1 (defensin beta 1)
- DMGDH (dimethylglycine dehydrogenase)
- DPYS (dihydropyrimidinase)
- ERP27 (endoplasmic reticulum protein 27)
- F11 (coagulation factor XI)
- FBP1 (fructose-bisphosphatase 1)
- FOXI1 (forkhead box I1)
- FXYD4 (FXYD domain containing ion transport regulator 4)
- G6PC1 (glucose-6-phosphatase catalytic subunit 1)
- GBA3 (glucosylceramidase beta 3 (gene/pseudogene))
- GGT6 (gamma-glutamyltransferase 6)
- GIPC2 (GIPC PDZ domain containing family member 2)
- GJB1 (gap junction protein beta 1)
- HAO2 (hydroxyacid oxidase 2)
- HMGCS2 (3-hydroxy-3-methylglutaryl-CoA synthase 2)
- HNF4A (hepatocyte nuclear factor 4 alpha)
- HPN (hepsin)
- IRX1 (iroquois homeobox 1)
- IRX2 (iroquois homeobox 2)
- KCNJ1 (potassium inwardly rectifying channel subfamily J member 1)
- KL (klotho)
- KNG1 (kininogen 1)
- MUC15 (mucin 15, cell surface associated)
- MYL3 (myosin light chain 3)
- NHERF4 (NHERF family PDZ scaffold protein 4)
- PAH (phenylalanine hydroxylase)
- PCK1 (phosphoenolpyruvate carboxykinase 1)
- PDE1A (phosphodiesterase 1A)
- PIK3C2G (phosphatidylinositol-4-phosphate 3-kinase catalytic subunit type 2 gamma)
- PKHD1 (PKHD1 ciliary IPT domain containing fibrocystin/polyductin)
- PRLR (prolactin receptor)
- PRODH2 (proline dehydrogenase 2)
- PTGER3 (prostaglandin E receptor 3)
- RAMP3 (receptor activity modifying protein 3)
- RERGL (RERG like)
- RHCG (Rh family C glycoprotein)
- RORC (RAR related orphan receptor C)
- SCNN1B (sodium channel epithelial 1 subunit beta)
- SCNN1G (sodium channel epithelial 1 subunit gamma)
- SERPINA5 (serpin family A member 5)
- SGK2 (serum/glucocorticoid regulated kinase 2)
- SLC12A1 (solute carrier family 12 member 1)
- SLC12A3 (solute carrier family 12 member 3)
- SLC13A1 (solute carrier family 13 member 1)
- SLC13A2 (solute carrier family 13 member 2)
- SLC22A12 (solute carrier family 22 member 12)
- SLC22A2 (solute carrier family 22 member 2)
- SLC22A6 (solute carrier family 22 member 6)
- SLC22A7 (solute carrier family 22 member 7)
- SLC22A8 (solute carrier family 22 member 8)
- SLC28A1 (solute carrier family 28 member 1)
- SLC34A1 (solute carrier family 34 member 1)
- SLC3A1 (solute carrier family 3 member 1)
- SLC44A4 (solute carrier family 44 member 4)
- SLC4A9 (solute carrier family 4 member 9)
- SLC6A19 (solute carrier family 6 member 19)
- SMIM24 (small integral membrane protein 24)
- SUCNR1 (succinate receptor 1)
- TFAP2B (transcription factor AP-2 beta)
- TINAG (tubulointerstitial nephritis antigen)
- TMEM174 (transmembrane protein 174)
- TMEM176A (transmembrane protein 176A)
- TMEM207 (transmembrane protein 207)
- TMEM213 (transmembrane protein 213)
- TMEM72 (transmembrane protein 72)
- TMEM82 (transmembrane protein 82)
- TRPM3 (transient receptor potential cation channel subfamily M member 3)
- TSPAN8 (tetraspanin 8)
- UGT2A3 (UDP glucuronosyltransferase family 2 member A3)
- UMOD (uromodulin)
- UPP2 (uridine phosphorylase 2)
- WDR72 (WD repeat domain 72)
- XPNPEP2 (X-prolyl aminopeptidase 2)
